Disease: Leukoencephalopathy, Progressive Multifocal
Species: Homo sapiens
Database: DisGeNET, all sources
UMLS: C0023524
Class: Disease or Syndrome

Score 0.1 to 0.3 (3):
PML, RARA, TP53

Score below 0.1, mostly text-mined (237):
MXD1, MAD1L1, SP100, BRCA1, TNF, SUMO1, CSF2, LAMC2, MTR, DAXX, IFNG, ITGAL, SUMO2, UBA7, ZBTB16, SNIP1, PRAM1, ARSF, ATRX, BCL2, BCR, CASP3, CASP8, RUNX1, CCR5,
ELANE, MTOR, GAD1, HDAC1, MDM2, NPM1, PAX5, PDCD1, PSMD4, CCL2, SRSF1, SPIB, TAT, TERF1, TERT, NCOA3, NCOR1, GCN1, PDIK1L, XRCC6P5, ABL1, PARP1, JAG1, AKT1, ANXA2,
APBB1, APP, FAS, AQP9, ATR, CCND1, CAMP, CASP9, CAT, RUNX1T1, CD6, CD9, CD14, MS4A1, CDK4, CDK6, CEBPB, CEBPE, CISH, COL11A2, CRK, MAPK14, CSF3, CTLA4, CTSG,
DEFB4A, DNMT1, EGF, EGR1, EIF4E, ELK4, ESR2, PTK2B, FOXO3, FYB1, GFAP, CXCL1, GTF2H1, HBB, HIF1A, HLA-A, HLA-DRB1, HTR2A, IRF8, IFI16, IFI27, IFNB1, IGHMBP2, IL1B, IL7,
CXCL8, CXCL10, LMNB1, MBP, MMP9, MNAT1, MYB, NBN, NEFL, NFATC1, ORC5, SERPINB2, PRKN, PCNA, PIN1, PLAU, PLAUR, PLG, POU2AF1, PPARG, PRKCD, MAPK1, PRNP, PSAP, PSMB8,
PSMD9, PTPRH, RAD21, RAD51, RAG1, RARB, RELA, RNF4, RNPEP, RXRA, SCP2, CXCL5, SMARCA1, SUMO3, SOAT1, STAT1, STAT3, SYCP1, SYT1, TRBV20OR9-2, TERF2, TFPI, TGFB1, THBD, TNFRSF1A,
HIRA, UBA1, VEGFA, XPO1, XRCC1, ZMYM2, USP7, AIMP2, KAT6A, CCDC6, IKBKG, MKNK1, SOCS1, TNFSF10, SQSTM1, XPR1, GRAP2, TBPL1, ISG15, HDAC9, CTDSPL, KAT5, ATG7, ZNRD2, PRPF8,
AHSA1, MXD4, KHDRBS1, DCTN6, WDR4, PPARGC1A, TMED2, RAB40B, TPPP, CHP1, SMC5, SUZ12, PADI4, NUP62, RNF19A, POLDIP2, SENP3, DISC1, HPGDS, SGSM3, HIPK2, BLNK, SENP1, SYCP3, TMED7,
DCTN4, NT5C3A, NCKIPSD, GINS2, KRT20, DDIT4, TET2, AHI1, NLRP2, SLC50A1, CTDSP1, SCPEP1, GORASP1, WNK1, MUL1, HMBOX1, MAGT1, TCHP, UCN3, SCLT1, TRIM69, NRSN1, CBLL2, NPB, NSMCE2,
TICAM2, MIR126, BCRP1, BCRP3, MIR629, TRAP, DEFB4B, H3C9P, TMED7-TICAM2, TST1, H3P23, H3P19
